Kinase: ALK (ALK receptor tyrosine kinase)
Organism: Homo sapiens
Source: KEA3, PhosD.All library
Content: substrates predicted by PhosD

Predicted substrates (303):
STAP2, MAPK3, SPEN, EPHB2, RELA, SOCS1, MAP2K7, ELMO2, ACAP1, PLD2, GRB10, PTPN11, IGF2BP1, APBB1, PTPN2, RASA1, INSR, SNX18, PTPN23, SHANK3, NCK1, MAPK8, WAS, SHC1, NEB,
NEK8, ELAVL1, KDR, PTPN18, PTPN6, FES, HCLS1, CD2AP, PDGFRB, FUS, EPHA3, DOCK1, PTPRZ1, CBL, PRKCH, SPTA1, SYNJ1, LYN, NFKB2, ECT2, MAP3K5, RYR1, APBB1IP, EPHA2, NFKB1,
SH2B1, GSK3B, HNRNPM, PDGFRA, ZC3HC1, GAB1, SH3BP2, REPS1, SREK1, CDK9, PTPRA, HUNK, PTPRG, NKD2, ERBB2, PTK2, PSTPIP1, STAT6, GAK, STAT5A, PPARGC1A, DOK3, DAB1, CSF1R, FLT1,
MET, PLCG1, HNRNPDL, DOCK3, STAT5B, PRKCD, TNK2, STAT2, PEAK1, IRS1, DNM1, CDKL5, FGFR4, JAK3, TIE1, SNRNP70, ASAP2, MTOR, SHC3, VAV1, PRKCA, PTPN12, FGFR2, HNRNPD, PTPRE,
GAS7, LRRK1, PAK4, SKAP2, VAV2, PIK3CB, PLCB2, PTPN4, BIN1, PTK6, IRAK1, ARHGEF5, MERTK, EGFR, PTBP1, EPHA5, MAPK12, PLCG2, BTK, NTRK2, STK32C, STAT1, ABL2, GRB7, SOCS7,
SHC4, IKBKB, FYN, HNRNPC, ZAP70, ABL1, EPHB1, PRKG1, SH3PXD2A, PIK3CA, MAPK14, ARHGAP12, SOS1, EIF2AK2, MAP3K13, UBASH3B, TEK, PTPN1, RPS6KA5, ASAP1, FLT3, CBLC, FGFR3, SF3B4, LCK,
PTPRN2, CHUK, SYNJ2, SH3D19, CRKL, RELB, TEC, CDK2, SH2D5, SH3KBP1, RPS6KA1, PTPN22, EFS, FRS2, SHC2, RIN3, MAPK9, ATIC, KIT, PIK3CG, HIPK3, ITK, SKAP1, LCP2, IRS2,
TP63, HCK, MAP4K3, MYLK, FGFR1, NUCLEOLIN, ALK, AXL, FLT4, SRI, SH2D1A, NLK, ABI1, RBM33, HNRNPA1, PTK2B, DLG4, NMI, CAPN1, PRKCB, DNM3, WASL, ACTN4, TP53, IKBKE,
MAP2K5, MAP3K4, MAP4K1, ERBB3, DAB2, DNMBP, MSI2, MAP4K5, U2AF2, NONO, SPTBN1, DDR1, INPP5D, FYB1, GAB3, SH3PXD2B, STAT3, DOCK4, SRC, BLNK, TBK1, CAPNS1, FGD6, EPHA1, RAPH1,
IGF1R, SFPQ, JAK2, PEX13, EPS15, BAIAP2, NCKIPSD, ARAP1, STAT4, FER, MEP1B, EIF4B, PIK3C2B, ERBB4, SNRPA, PRKACA, ARHGEF7, VASP, CSK, HNRNPR, BMX, ARHGAP32, PDPK1, CAD, CDK13,
MST1R, INPPL1, REPS2, PAK2, ARHGEF11, UBASH3A, NTRK1, CBLB, PRKCI, BCR, PIK3R1, MAP3K3, SH2D4A, GAB2, MAP3K14, JAK1, DNM2, PIK3R3, VAV3, SH2B2, GRB2, ROS1, RALGPS1, CTTN, CELF2,
PTPRT, DAPK3, MAP3K1, PIK3R2, SYNCRIP, STRADB, SLC25A13, MAPK1, IRS4, SHB, PTPRB, CSNK2A1, TRIP10, CYTH2, BCAR1, FGR, CRK, NEDD9, DUSP15, MAP3K7, SOS2, RET, SH2B3, PTPRJ, SHANK2,
EPS15L1, SYK, RUNX2
